# increased litter size

Organism: Mus musculus (genes given as human orthologs)
Source: Harmonizome dataset MPO Gene-Phenotype Associations
Set type: phenotype
Association: gene-phenotype associations from phenotyping studies of knockout mice
Measurement: association by various assays depending on phenotype

greater numbers of live born pups in a litter compared to average (Mammalian Phenotype Ontology, MP_0001934)

Genes (11):
- CD46 (CD46 molecule)
- NPY1R (neuropeptide Y receptor Y1)
- MUC16 (mucin 16, cell surface associated)
- EIF2AK4 (eukaryotic translation initiation factor 2 alpha kinase 4)
- GPR149 (G protein-coupled receptor 149)
- CHST8 (carbohydrate sulfotransferase 8)
- CEBPA (CCAAT enhancer binding protein alpha)
- FES (FES proto-oncogene, tyrosine kinase)
- COL1A1 (collagen type I alpha 1 chain)
- RBM44 (RNA binding motif protein 44)
- OPRK1 (opioid receptor kappa 1)

Link: http://www.informatics.jax.org/searches/Phat.cgi?id=MP:0001934
